1-acylglycerophosphocholine O-acyltransferase activity
Mus musculus, Gene Ontology annotations

Catalysis of the reaction: 1-acyl-sn-glycero-3-phosphocholine + acyl-CoA = phosphatidylcholine + CoA.

Identifier: GO:0047184
Parent terms: is a acyltransferase activity, transferring groups other than amino-acyl groups
Aspect: molecular function
Evidence codes: IBA biological aspect of ancestor; IDA direct assay; IEA electronic annotation; IMP mutant phenotype; ISO sequence orthology; ISS sequence or structural similarity

Genes annotated directly (9):
- Lpcat1 (lysophosphatidylcholine acyltransferase 1): enables, IDA PMID:16704971; IDA PMID:18156367; IDA PMID:18285344; IEA; 1 more
- Lpcat2 (lysophosphatidylcholine acyltransferase 2): enables, IDA PMID:17182612; IDA PMID:18156367; IEA; ISO
- Lpcat3 (lysophosphatidylcholine acyltransferase 3): enables, IDA PMID:18287005; IMP PMID:25898003; IEA; ISO; 1 more
- Lpcat4 (lysophosphatidylcholine acyltransferase 4): enables, IDA PMID:18156367; IDA PMID:41740885; IEA; ISO
- Mboat1 (membrane bound O-acyltransferase domain containing 1): enables, IEA; ISS; ISO
- Mboat2 (membrane bound O-acyltransferase domain containing 2): enables, IDA PMID:18287005; IMP PMID:29196633; IEA; ISS; 1 more
- Prdx6 (peroxiredoxin 6): enables, IMP PMID:26830860; IEA; ISO
- Prdx6b (peroxiredoxin 6B): enables, IEA; ISO
- Tafazzin (tafazzin, phospholipid-lysophospholipid transacylase): enables, IBA; ISO

Genes annotated directly: enables, IEA (4):
- Lpcat2b (lysophosphatidylcholine acyltransferase 2B)
- Agpat5 (1-acylglycerol-3-phosphate O-acyltransferase 5)
- Mboat7 (membrane bound O-acyltransferase domain containing 7)
- Agpat3 (1-acylglycerol-3-phosphate O-acyltransferase 3)
